Organism: Canis lupus familiaris
Source: Gene Ontology annotations
Aspect: molecular function
Evidence codes: IBA biological aspect of ancestor; IEA electronic annotation

Genes annotated directly (1):
- DPM1: enables, IEA; IBA

GO term: dolichyl-phosphate beta-D-mannosyltransferase activity
Catalysis of the reaction: GDP-mannose + dolichyl phosphate = GDP + dolichyl D-mannosyl phosphate.
Identifier: GO:0004582
Synonyms: dolichol-phosphate-mannose synthase activity; DPM synthase activity
Parent terms: is a mannosyltransferase activity
